# ETV2 (ETS variant transcription factor 2)

Organism: Homo sapiens
Source: ChEA3 tissue library, brain
Content: genes co-expressed with the factor in samples of this tissue

Co-expressed genes (300):
RP11-525E9.1, RP11-84O12.3, CEL, RP11-483E23.12, RP11-536P16.11, RPS15AP38, RPL23AP91, LCE1B, MORF4L2P1, CFC1B, FRG2KP, SNRPGP9, CYCSP44, MARK2P10, RP11-643G16.3, RP11-670N15.2, AC018463.4, RPL23AP94, RP4-740C4.5, RPL29P11, SYDE1, RP5-859M6.1, RP11-6B19.3, RNASE4, DEFB108B,
MRI1, THUMPD1P1, RP11-179G8.1, RP11-108M12.2, RPL19P18, BOLA1, RP11-249L21.4, RNF175, GPATCH11P1, TUFMP1, RAB40A, TGM1, ZSWIM4, GAPDHP25, DAP3P1, AGAP12P, RPL31P1, RNF31, FTLP3, SERINC4, NOP56P2, RP13-16H11.9, RP11-266E8.2, HNRNPA1P51, RP11-24C14.1,
RP11-613H2.2, UBA52P6, RPL13AP23, RP11-1E11.2, GS1-388B5.3, IMPA1P1, LAPTM4BP2, RHOXF1, SLC25A5P6, RP11-378G13.2, RP11-134K1.2, NKX2-6, SUMO2P2, RP11-113A11.1, RP11-54O7.10, RP1-131F15.2, HACD1, CTB-164L20.1, MTG1, RP11-166B2.1, C1QTNF3-AMACR, NDUFB4P2, TCEAL1, IFITM3, PSMG3,
RP11-434D2.9, RP13-254B10.1, RP11-475E11.9, ENTR1P2, SEPTIN4, FUNDC1, RP11-499O7.4, RPS27P5, ACTR6P1, RPS12P21, AC006328.1, AC012005.2, PHB2, MTCO3P31, ZNF877P, MYOM2, CDY2A, DPRXP6, BORCS6, NTMT1, CYP2D7, NDUFAF2, MTND4P11, RP11-18B3.3, AC005262.4,
NEURL2, TOR1B, IMPG1, RP1-305G21.1, RP11-520H14.1, H3P41, IFT46, RP11-538P18.1, RPL6P12, RAB32, CAPN9, OR6K3, RPL5P4, RP11-1006G14.5, RPL30, SMIM11P1, CTC-428G20.1, RP11-642E20.5, XRCC6P3, TRAV10, HOXB8, BRD7P2, CPLANE2, FAM47C, NKAP,
SMIM3, C19orf48P, H2AB1, GLRX2, HMGN2P24, CCT8P1, GJE1, AP000347.4, WARS1, RPS4XP14, CCDC102A, RP11-364L4.1, KIAA2013, BORCS8-MEF2B, CTB-179I1.2, SRD5A3, SMIM7, DCTD, ISCA2, RP1-140J1.4, RP3-375P9.2, RP6-166C19.16, USP9YP34, RP6-166C19.12, RP6-166C19.13,
RP6-166C19.15, RP6-166C19.19, RP6-166C19.21, CTD-2011G17.1, RPS4XP21, SETP5, RFPL4AP3, TNK1, CMC1, RP11-210K20.6, ANKRD27, RP1-121G13.3, PPIAP10, MTND2P29, AMD1P2, CRYBB1, ELP1, RPL19P14, EEF2KMT, SPSB1, HCAR3, KRT78, MEMO1P4, RP11-1K3.1, CTC-436P18.5,
NIFKP4, PKD1L1, CSPG4P4Y, RP11-393N4.2, RP11-98L12.2, RP11-626K17.5, NDUFB4P3, RPL12P37, RBMXL3, FANCG, MEAF6P1, RPL7AP15, GOLGA6L16P, NBDY, SLC10A6, CD9, KB-1027C11.4, DNM2, ZNF586, BUD31, RP11-15E1.4, IFT52, ADGRG2, PHLDA3, SNHG32,
OXSM, RP11-131K17.1, KRTCAP2, SPINDOC, AC012314.1, AC012314.2, AC012314.3, AC012314.4, AC012314.5, AC012314.6, RPL30P16, TNFRSF1A, RPUSD4, LSM14A, EMP3, CRYBA1, RPS6P2, NRAS, RP11-18O11.1, RPL35AP26, RP11-478C6.1, ZNF345, IMP3, RP11-468E2.2, UBE2Q2P11,
PIR, KCNG1, MAGOH, HMGB2P1, HERPUD2, GGN, RNFT1, RPS12, KGD4, RRP9, RP11-371A22.1, RPL11P5, PGBDF, ALG1L12P, AC087499.7, TP53RK, FDX2, SIKE1, RP11-295P9.2, PPP1R2P10, FTH1P10, TMEM185B, RP4-706A16.3, ZNF764, KRT10,
EEF1A1P2, CHEK1, PSMB7, MTND5P30, AB019441.29, CD99, FAM197Y9, UGT2B27P, NACAP8, FOXH1, MRGPRE, OTOF, PTPN2P1, AMZ2, POFUT1, ANAPC10P1, RPUSD2, SPATA31C2, COX14, SLC25A5, KDR, TEX14, RP11-508N22.6, CRTC2, PXMP2,
AC019181.3, THAP2, RPEL1, TLR12P, VASP, TMBIM4, CFAP95, UBE2D2, MRPL47, NABP2, TYW3, RPL10P15, KHDRBS1, FANCI, TAAR9, UQCC6, CFAP65, PSMA6P2, ASS1P9, GNB2, OXA1L, RPL18A, TPT1P9, AC069257.6, RP11-204K16.1
